PMC7441007-41388 2020 1384 MOESM1 ESM.docx-0-Supplementary Table 1 The Correlation Between Karyopherins And PRKDC Before And After Chemotherapy PRKDC
Homo sapiens, Enrichr library Rummagene kinases

Study: PMC7441007
Set type: gene sets mined from supplementary tables of open-access papers
Resource: https://rummagene.com/

Genes (19):
- XPO7 (exportin 7)
- IPO4 (importin 4)
- CSE1L (chromosome segregation 1 like)
- IPO11 (importin 11)
- KPNA6 (karyopherin subunit alpha 6)
- XPO1 (exportin 1)
- IPO9 (importin 9)
- TNPO3 (transportin 3)
- IPO7 (importin 7)
- XPO5 (exportin 5)
- IPO5 (importin 5)
- XPO6 (exportin 6)
- TNPO1 (transportin 1)
- XPOT (exportin for tRNA)
- IPO13 (importin 13)
- KPNA2 (karyopherin subunit alpha 2)
- IPO8 (importin 8)
- KPNB1 (karyopherin subunit beta 1)
- TNPO2 (transportin 2)
